# pentose-phosphate shunt

Organism: Escherichia coli K-12
Source: Gene Ontology annotations
Aspect: biological process
Evidence codes: EXP inferred from experiment; IBA biological aspect of ancestor; IDA direct assay; IEA electronic annotation; IMP mutant phenotype

The metabolic process in which glucose-6-phosphate is oxidized to form carbon dioxide (CO2) and ribulose 5-phosphate, coupled to reduction of NADP+ to NADPH; ribulose 5-P then enters a series of reactions that can yield biosynthetic precursors (ribose-5-phosphate and erythrose-4-phosphate) and glycolytic intermediates (fructose-6-phosphate and glyceraldehyde-3-phosphate).

Genes annotated directly (5):
- pgl (6-phosphogluconolactonase): acts upstream of or within, EXP PMID:4902810 | involved in, IEA; IBA
- tktA (transketolase 1): involved in, IBA
- gnd (6-phosphogluconate dehydrogenase, decarboxylating): involved in, IDA PMID:19686854; IEA
- zwf (NADP(+)-dependent glucose-6-phosphate dehydrogenase): acts upstream of or within, IMP PMID:14645264 | involved in, IEA
- tktB (transketolase 2): involved in, IBA

Genes annotated directly: involved in, IEA (5):
rpiA, talA, rpiB, talB, rpe

Further genes annotated to more specific terms (2):
- alsE (D-allulose-6-phosphate 3-epimerase)
- sgcE (putative epimerase SgcE)

Identifier: GO:0006098
Synonyms: hexose monophosphate pathway; pentose phosphate pathway; pentose phosphate shunt; pentose-phosphate pathway
Parent terms: is a NADPH regeneration; is a glucose 6-phosphate metabolic process
Child terms with annotated genes: pentose-phosphate shunt, oxidative branch (3); pentose-phosphate shunt, non-oxidative branch (9)
